alternating hemiplegia of childhood
Homo sapiens, GenCC gene-disease validity submissions

Identifier: MONDO:0016241

Genes (6):
- ATP1A2 (ATPase Na+/K+ transporting subunit alpha 2): supportive (autosomal dominant, Orphanet) PMID:15286158
- ATP1A3 (ATPase Na+/K+ transporting subunit alpha 3): supportive (autosomal dominant, Orphanet) PMID:22842232
- MT-TL2 (mitochondrially encoded tRNA leucine 2 (CUN)): supportive (autosomal dominant, Orphanet) PMID:32489883
- RHOBTB2 (Rho related BTB domain containing 2): supportive (autosomal dominant, Orphanet) PMID:33504645
- SCN2A (sodium voltage-gated channel alpha subunit 2): supportive (autosomal dominant, Orphanet) PMID:38097767
- SLC2A1 (solute carrier family 2 member 1): supportive (autosomal dominant, Orphanet) PMID:19996082
